Organism: Homo sapiens
Source: GTRD 20.06 (part 9 of 9)
Method: at least one ChIP-seq meta-cluster of the factor in the promoter, -1000 to +100 bp from the transcription start site

Bound genes, continued:
STARD10, STARD13, STARD13-AS, STARD3, STARD3NL, STARD4, STARD5, STARD6, STARD7, STARD8, STARD9, STAT1, STAT2, STAT3, STAT4, STAT4-AS1, STAT5A, STAT5B, STAT6, STAU1, STAU2, STC2, STEAP1, STEAP2, STEAP2-AS1,
STEAP3, STEAP4, STEEP1, STIL, STIM1, STIM1-AS1, STIM2, STIM2-AS1, STIMATE, STIMATE-MUSTN1, STING1, STIP1, STK10, STK11, STK11IP, STK16, STK17A, STK17B, STK24, STK25, STK26, STK3, STK31, STK32A, STK32B,
STK32C, STK33, STK35, STK36, STK38, STK38L, STK4, STK4-DT, STK40, STKLD1, STMN1, STMN3, STMND1, STMP1, STN1, STOM, STOML1, STOML2, STON2, STOX1, STOX2, STPG1, STPG3-AS1, STPG4, STRA6,
STRA8, STRADA, STRADB, STRAP, STRBP, STRIP1, STRIP2, STRN, STRN3, STRN4, STT3A, STT3A-AS1, STT3B, STUB1, STUB1-DT, STUM, STX10, STX11, STX12, STX16, STX16-NPEPL1, STX17, STX18, STX18-AS1, STX1A,
STX1B, STX3, STX4, STX5, STX5-DT, STX6, STX7, STX8, STXBP1, STXBP2, STXBP3, STXBP4, STXBP5, STXBP5-AS1, STXBP5L, STXBP6, STYK1, STYX, STYXL1, STYXL2, SUB1, SUCLA2, SUCLA2-AS1, SUCLG1, SUCLG2,
SUCLG2-DT, SUCO, SUDS3, SUFU, SUGCT, SUGP1, SUGP2, SUGT1, SUGT1-DT, SUGT1P1, SUGT1P3, SUGT1P4-STRA6LP, SUGT1P4-STRA6LP-CCDC180, SULF1, SULF2, SULT1A1, SULT1A2, SULT1B1, SULT1C2, SULT1E1, SULT2A1, SULT4A1, SULT6B1, SUMF2, SUMO1,
SUMO2, SUMO3, SUN1, SUN2, SUN3, SUOX, SUPT16H, SUPT20H, SUPT3H, SUPT4H1, SUPT5H, SUPT6H, SUPT7L, SUPV3L1, SURF1, SURF2, SURF4, SUSD1, SUSD2, SUSD3, SUSD5, SUSD6, SUZ12, SV2B, SV2C,
SVBP, SVEP1, SVIL, SVIL-AS1, SVIP, SVOP, SWAP70, SWI5, SWSAP1, SWT1, SYAP1, SYBU, SYCE1L, SYCE2, SYCE3, SYCP1, SYCP2, SYCP3, SYDE1, SYDE2, SYF2, SYK, SYMPK, SYN1, SYN2,
SYN3, SYNC, SYNCRIP, SYNCRIPP1, SYNE1, SYNE2, SYNE3, SYNE3-AS1, SYNE4, SYNGAP1, SYNGR1, SYNGR2, SYNGR3, SYNGR4, SYNJ1, SYNJ2, SYNJ2BP, SYNJ2BP-COX16, SYNM, SYNPO, SYNPR, SYNRG, SYP, SYPL1, SYPL2,
SYS1, SYS1-DBNDD2, SYT1, SYT11, SYT12, SYT13, SYT14, SYT16, SYT17, SYT2, SYT3, SYT5, SYT6, SYT7, SYT8, SYT9, SYT9-AS1, SYTL1, SYTL2, SYTL3, SYTL4, SYVN1, SZRD1, SZT2, SZT2-AS1,
TAAR4P, TAB1, TAB2, TAB3, TAC1, TACC1, TACC2, TACC3, TACO1, TACR1-AS1, TACR2, TACSTD2, TADA1, TADA2A, TADA2B, TADA3, TAF1, TAF10, TAF11, TAF11L14, TAF12, TAF13, TAF15, TAF1A, TAF1A-AS1,
TAF1B, TAF1C, TAF1D, TAF2, TAF3, TAF4, TAF4B, TAF5, TAF5L, TAF5LP1, TAF6, TAF6L, TAF7, TAF8, TAF9, TAF9B, TAFA2, TAFA4, TAFA5, TAFA5-AS1, TAFAZZIN, TAGAP-AS1, TAGLN2, TAGLN3, TAL1,
TALDO1, TAMALIN, TAMM41, TANAR, TANC1, TANGO2, TANGO6, TANK, TAOK1, TAOK3, TAP1, TAP2, TAPBP, TAPBPL, TAPT1, TAPT1-AS1, TARBP1, TARBP2, TARDBP, TARID, TARS1, TARS2, TARS3, TAS1R1, TAS2R12P,
TAS2R2, TAS2R62P, TAS2R64P, TASL, TASOR, TASOR2, TASP1, TAT, TAT-AS1, TATDN1, TATDN2, TATDN3, TAX1BP1, TAX1BP1-AS1, TAX1BP3, TBATA, TBC1D1, TBC1D10A, TBC1D10B, TBC1D10C, TBC1D12, TBC1D13, TBC1D14, TBC1D15, TBC1D16,
TBC1D17, TBC1D19, TBC1D2, TBC1D20, TBC1D22A, TBC1D22B, TBC1D23, TBC1D24, TBC1D25, TBC1D2B, TBC1D30, TBC1D31, TBC1D32, TBC1D3P7, TBC1D4, TBC1D5, TBC1D8, TBC1D8-AS1, TBC1D8B, TBC1D9, TBC1D9B, TBCA, TBCB, TBCC, TBCCD1,
TBCD, TBCEL, TBCK, TBILA, TBK1, TBKBP1, TBL1X, TBL1XR1, TBL1Y, TBL2, TBL3, TBP, TBPL1, TBPL2, TBX1, TBX10, TBX15, TBX18, TBX19, TBX2, TBX20, TBX3, TBX4, TBX5, TBX6,
TBXA2R, TBXAS1, TC2N, TCAF1, TCAIM, TCAM1P, TCAP, TCEA1, TCEA2, TCEA3, TCEAL1, TCEANC, TCEANC2, TCERG1, TCERG1L, TCF12, TCF19, TCF20, TCF24, TCF25, TCF3, TCF4, TCF7, TCF7L1, TCF7L2,
TCHP, TCIM, TCIRG1, TCL1A, TCN2, TCOF1, TCP1, TCP11, TCP11L1, TCP11L2, TCP1P3, TCTA, TCTN1, TCTN2, TCTN3, TDG, TDH-AS1, TDO2, TDP1, TDP2, TDRD1, TDRD10, TDRD12, TDRD15, TDRD3,
TDRD5, TDRD6, TDRD6-AS1, TDRD7, TDRD9, TDRKH, TDRKH-AS1, TDRP, TEAD1, TEAD2, TEAD3, TEAD4, TEC, TECPR1, TECPR2, TECR, TEDC1, TEDC2, TEDC2-AS1, TEF, TEFM, TEKT2, TEKT3, TEKT4, TEKTL1,
TELO2, Telomerase-vert, TEN1, TEN1-CDK3, TENM2, TENM3, TENM4, TENM4-AS1, TENT2, TENT4A, TENT4B, TENT5A, TENT5B, TENT5C, TENT5C-DT, TEP1, TEPSIN, TERB1, TERC, TERF1, TERF2, TERT, TES, TESC, TESK1,
TESK2, TESMIN, TESPA1, TET1, TET2, TET3, TEX10, TEX101, TEX12, TEX14, TEX14BP, TEX19, TEX2, TEX22, TEX26, TEX26-AS1, TEX26-AS2, TEX261, TEX264, TEX29, TEX30, TEX35, TEX38, TEX41, TEX48,
TEX50, TEX51, TEX54, TEX55, TEX9, TF, TFAM, TFAP2A, TFAP2C, TFAP2E, TFAP2E-AS1, TFAP4, TFB1M, TFB2M, TFCP2, TFCP2L1, TFDP1, TFE3, TFEB, TFEC, TFF1, TFF3, TFG, TFIP11, TFIP11-DT,
TFPI2, TFPT, TFR2, TFRC, TG, TGDS, TGFA, TGFB1, TGFB1I1, TGFB2, TGFB3, TGFBI, TGFBR1, TGFBR2, TGFBR3, TGFBRAP1, TGIF1, TGIF2, TGIF2-RAB5IF, TGILR, TGM2, TGM4, TGM5, TGM6, TGOLN2,
TGS1, TH, TH2LCRR, THADA, THAP1, THAP10, THAP11, THAP12, THAP12P3, THAP12P8, THAP2, THAP3P1, THAP4, THAP5, THAP6, THAP7, THAP7-AS1, THAP8, THAP9, THAP9-AS1, THBD, THBS1, THBS2, THBS3, THBS3-AS1,
THBS4, THBS4-AS1, THEM4, THEM6, THEMIS2, THG1L, THNSL1, THNSL2, THOC1, THOC2, THOC3, THOC5, THOC6, THOC7, THOP1, THPO, THRA, THRAP3, THRB, THRSP, THSD1, THSD4, THSD7B, THTPA, THUMPD1,
THUMPD2, THUMPD3, THUMPD3-AS1, THY1, THYN1, TIA1, TIAL1, TIAM1, TIAM1-AS1, TIAM2, TICAM1, TICAM2, TICRR, TIE1, TIFA, TIFAB-AS1, TIGAR, TIGD1, TIGD2, TIGD3, TIGD4, TIGD5, TIGD6, TIGD7, TIGIT,
TIMCC, TIMELESS, TIMM10, TIMM10B, TIMM13, TIMM17A, TIMM17B, TIMM21, TIMM22, TIMM23, TIMM23B, TIMM29, TIMM44, TIMM50, TIMM8A, TIMM8B, TIMM9, TIMMDC1, TIMP1, TIMP2, TIMP3, TINAGL1, TINF2, TIPARP, TIPE1,
TIPE2, TIPIN, TIPRL, TIRAP, TIRAP-AS1, TJAP1, TJP1, TJP2, TJP3, TK1, TK2, TKFC, TKT, TKTL2, TLCD1, TLCD2, TLCD3A, TLCD3B, TLCD4, TLCD5, TLE1, TLE1-DT, TLE2, TLE3, TLE4,
TLE5, TLE6, TLK1, TLK2, TLL1, TLL2, TLN1, TLN2, TLNRD1, TLR1, TLR3, TLR4, TLR5, TLR6, TLR9, TLX1, TLX1NB, TLX2, TLX3, TM2D1, TM2D2, TM2D3, TM4SF1, TM4SF1-AS1, TM4SF18-AS1,
TM4SF19, TM4SF19-AS1, TM4SF4, TM4SF5, TM6SF1, TM6SF2, TM7SF2, TM7SF3, TM9SF1, TM9SF2, TM9SF3, TM9SF4, TMA16, TMA7, TMBIM1, TMBIM4, TMBIM6, TMC1, TMC4, TMC6, TMC7, TMC8, TMCC1, TMCC1-DT, TMCC2,
TMCC3, TMCO1, TMCO4, TMCO5A, TMCO6, TMED1, TMED10, TMED2, TMED3, TMED4, TMED5, TMED6, TMED7, TMED7-TICAM2, TMED8, TMED9, TMEFF2, TMEM100, TMEM101, TMEM102, TMEM105, TMEM106A, TMEM106B, TMEM106C, TMEM107,
TMEM108, TMEM109, TMEM109-DT, TMEM11, TMEM11-DT, TMEM114, TMEM115, TMEM116, TMEM117, TMEM120A, TMEM120B, TMEM121, TMEM121B, TMEM123, TMEM123-DT, TMEM126A, TMEM126B, TMEM127, TMEM128, TMEM129, TMEM130, TMEM131, TMEM131L, TMEM132A, TMEM132B,
TMEM132C, TMEM132E, TMEM132E-DT, TMEM134, TMEM135, TMEM138, TMEM139, TMEM140, TMEM141, TMEM143, TMEM144, TMEM147, TMEM147-AS1, TMEM14A, TMEM14B, TMEM14B-DT, TMEM14C, TMEM150A, TMEM150C, TMEM154, TMEM156, TMEM158, TMEM161A, TMEM161B, TMEM161B-DT,
TMEM163, TMEM164, TMEM165, TMEM167A, TMEM167B, TMEM167B-DT, TMEM168, TMEM169, TMEM17, TMEM170A, TMEM170B, TMEM171, TMEM175, TMEM176A, TMEM176B, TMEM177, TMEM178B, TMEM179, TMEM179B, TMEM18, TMEM18-DT, TMEM181, TMEM182, TMEM183A, TMEM183BP,
TMEM184A, TMEM184B, TMEM184B-AS1, TMEM184C, TMEM185B, TMEM186, TMEM187, TMEM192, TMEM198, TMEM198B, TMEM200A, TMEM201, TMEM203, TMEM204, TMEM205, TMEM208, TMEM209, TMEM212, TMEM213, TMEM214, TMEM215, TMEM216, TMEM217, TMEM218, TMEM219,
TMEM220, TMEM220-AS1, TMEM221, TMEM222, TMEM223, TMEM225B, TMEM229B, TMEM230, TMEM231, TMEM232, TMEM233, TMEM234, TMEM237, TMEM238L, TMEM242, TMEM243, TMEM245, TMEM248, TMEM248P1, TMEM25, TMEM250, TMEM254, TMEM255A, TMEM255B, TMEM256,
TMEM258, TMEM259, TMEM26, TMEM260, TMEM263, TMEM263-DT, TMEM266, TMEM267, TMEM268, TMEM269, TMEM272, TMEM273, TMEM277P, TMEM278, TMEM30A-DT, TMEM33, TMEM35B, TMEM37, TMEM38A, TMEM38B, TMEM39A, TMEM39B, TMEM41A, TMEM41B, TMEM42,
TMEM43, TMEM44, TMEM45A, TMEM50A, TMEM50B, TMEM51, TMEM51-AS1, TMEM52, TMEM53, TMEM54, TMEM59, TMEM60, TMEM62, TMEM63A, TMEM63B, TMEM63C, TMEM64, TMEM65, TMEM67, TMEM68, TMEM69, TMEM70, TMEM71, TMEM72, TMEM72-AS1,
TMEM74B, TMEM78, TMEM79, TMEM80, TMEM82, TMEM86A, TMEM86B, TMEM87A, TMEM87B, TMEM88, TMEM8B, TMEM9, TMEM91, TMEM92, TMEM94, TMEM95, TMEM97, TMEM9B, TMF1, TMIE, TMIGD3, TMLHE, TMOD1, TMOD2, TMOD3,
TMOD4, TMPO, TMPO-AS1, TMPOP2, TMPPE, TMPRSS12, TMPRSS15, TMPRSS3, TMPRSS4, TMPRSS5, TMPRSS6, TMPRSS9, TMSB10, TMSB4X, TMT1A, TMT1B, TMTC1, TMTC2, TMTC3, TMTC4, TMUB1, TMUB2, TMX1, TMX2, TMX2-CTNND1,
TMX3, TMX4, TNC, TNF, TNFAIP1, TNFAIP2, TNFAIP3, TNFAIP8, TNFRSF10A, TNFRSF10A-DT, TNFRSF10B, TNFRSF10B-AS1, TNFRSF10C, TNFRSF10D, TNFRSF11A, TNFRSF11B, TNFRSF12A, TNFRSF13C, TNFRSF14, TNFRSF17, TNFRSF18, TNFRSF19, TNFRSF1A, TNFRSF1B, TNFRSF21,
TNFRSF6B, TNFRSF8, TNFRSF9, TNFSF10, TNFSF11, TNFSF12, TNFSF12-TNFSF13, TNFSF13, TNFSF13B, TNFSF14, TNFSF4, TNFSF9, TNIK, TNIP1, TNIP2, TNIP3, TNK1, TNK2, TNKS, TNKS2, TNKS2-DT, TNN, TNNC2, TNNI1, TNNI2,
TNNI3K, TNNT1, TNNT2, TNNT3, TNPO1, TNPO2, TNPO3, TNRC18, TNRC6A, TNRC6B, TNRC6C, TNRC6C-AS1, TNS1, TNS1-AS1, TNS2, TNS2-AS1, TNS3, TNS4, TNXB, TOB1, TOB1-AS1, TOB2, TOE1, TOGARAM1, TOGARAM2,
TOLLIP, TOLLIP-DT, TOM1, TOM1L2, TOMM20, TOMM20L, TOMM20P2, TOMM20P3, TOMM22, TOMM34, TOMM40, TOMM40L, TOMM40P4, TOMM5, TOMM6, TOMM7, TOMM70, TONSL, TOP1, TOP1MT, TOP2A, TOP2B, TOP3A, TOP3B, TOP6BL,
TOPAZ1, TOPBP1, TOPORS, TOR1A, TOR1AIP1, TOR1AIP2, TOR1B, TOR2A, TOR3A, TOR4A, TOX, TOX-DT, TOX2, TOX4, TP53, TP53AIP1, TP53BP1, TP53BP2, TP53I11, TP53I13, TP53I3, TP53INP1, TP53INP2, TP53RK, TP53TG1,
TP53TG5, TP73, TPBG, TPCN1, TPCN2, TPD52, TPD52L1, TPD52L2, TPGS1, TPGS2, TPH2, TPI1, TPI1P2, TPK1, TPM1, TPM2, TPM3, TPM3P9, TPM4, TPMT, TPO, TPP1, TPP2, TPPP2, TPR,
TPRA1, TPRG1, TPRG1L, TPRKB, TPRKBP2, TPRN, TPRX1, TPSG1, TPSP1, TPSP2, TPST1, TPST2, TPT1, TPTE2-AS1, TPTE2P7, TPX2, TRA2A, TRA2B, TRABD, TRABD2B, TRAC, TRADD, TRAF1, TRAF2, TRAF3,
TRAF3IP2, TRAF3IP2-AS1, TRAF3IP3, TRAF4, TRAF6, TRAF7, TRAFD1, TRAIP, TRAJ11, TRAJ12, TRAJ22, TRAJ23, TRAJ24, TRAJ35, TRAJ39, TRAJ41, TRAJ42, TRAJ44, TRAJ52, TRAJ7, TRAK1, TRAK2, TRAM1, TRAM2, TRAM2-AS1,
TRANK1, TRAP1, TRAPPC1, TRAPPC10, TRAPPC11, TRAPPC12, TRAPPC13, TRAPPC14, TRAPPC2, TRAPPC2B, TRAPPC2L, TRAPPC2LP1, TRAPPC3, TRAPPC4, TRAPPC5, TRAPPC6A, TRAPPC6B, TRAPPC8, TRAPPC9, TRAV1-2, TRAV13-2, TRAV2, TRAV26-1, TRAV26-2, TRAV40,
TRAV41, TRAV6, TRAV8-6, TRBJ2-1, TRBJ2-2, TRBJ2-3, TRBJ2-4, TRBJ2-5, TRBJ2-6, TRBJ2-7, TRBV12-2, TRBV12-5, TRBV13, TRBV14, TRBV19, TRBV23OR9-2, TRBV25OR9-2, TRBV27, TRBV7-2, TRBV7-3, TRBV7-7, TRBV8-1, TRBV9, TRCG1P, TRCR1,
TRD-AS1, TRDD3, TRDJ1, TRDMT1, TRDV2, TREH, TREM1, TREML1, TREML4, TREX1, TREX2, TRG-AS1, TRGJ1, TRGJP1, TRGJP2, TRGV1, TRGV2, TRGV5, TRGV5P, TRGV7, TRGV8, TRGV9, TRH, TRHDE, TRIAP1,
TRIB1, TRIB2, TRIB3, TRIL, TRIM11, TRIM13, TRIM14, TRIM15, TRIM16L, TRIM17, TRIM2, TRIM21, TRIM22, TRIM23, TRIM24, TRIM25, TRIM26, TRIM27, TRIM28, TRIM29, TRIM3, TRIM31, TRIM32, TRIM33, TRIM34,
TRIM35, TRIM36, TRIM37, TRIM38, TRIM39, TRIM4, TRIM40, TRIM41, TRIM44, TRIM45, TRIM46, TRIM47, TRIM5, TRIM50, TRIM52, TRIM55, TRIM56, TRIM59, TRIM59-IFT80, TRIM6, TRIM6-TRIM34, TRIM60, TRIM62, TRIM65, TRIM66,
TRIM67, TRIM68, TRIM69, TRIM7, TRIM71, TRIM8, TRIM9, TRIML2, TRIO, TRIOBP, TRIP10, TRIP11, TRIP12, TRIP13, TRIP4, TRIP6, TRIQK, TRIR, TRIT1, TRMO, TRMT1, TRMT10A, TRMT10B, TRMT10C, TRMT11,
TRMT112, TRMT13, TRMT1L, TRMT2A, TRMT44, TRMT5, TRMT6, TRMT61A, TRMT61B, TRMT9B, TRMU, TRNAU1AP, TRNP1, TRNT1, TROAP, TRPA1, TRPC1, TRPC2, TRPC3, TRPC4, TRPC4AP, TRPC5, TRPC6, TRPC6P7, TRPC6P9,
TRPC7-AS1, TRPM1, TRPM2, TRPM3, TRPM4, TRPM5, TRPM6, TRPM7, TRPM8, TRPS1, TRPT1, TRPV1, TRPV2, TRPV3, TRUB1, TRUB2, TSACC, TSC1, TSC2, TSC22D1, TSC22D1-AS1, TSC22D2, TSC22D3, TSC22D4, TSEN15,
TSEN2, TSEN34, TSEN54, TSFM, TSG101, TSGA10, TSHR, TSHZ1, TSHZ2, TSHZ3, TSKU, TSKU-AS1, TSLIG1, TSLIG2, TSLIG3B, TSLIG3C, TSLP, TSN, TSNARE1, TSNAX, TSNAX-DISC1, TSNAX-DT, TSNAXIP1, TSPAN1, TSPAN10,
TSPAN11, TSPAN12, TSPAN13, TSPAN14, TSPAN15, TSPAN17, TSPAN18, TSPAN2, TSPAN3, TSPAN31, TSPAN32, TSPAN33, TSPAN4, TSPAN5, TSPAN6, TSPAN7, TSPAN8, TSPAN9, TSPEAR, TSPEAR-AS1, TSPOAP1, TSPOAP1-AS1, TSPY24P, TSPY26P, TSPYL2,
TSPYL4, TSPYL5, TSPYL6, TSR1, TSR2, TSR3, TSSC2, TSSC4, TSSK2, TSSK3, TSSK6, TST, TSTD1, TSTD2, TSTD3, TTBK1, TTBK2, TTC1, TTC12, TTC12-DT, TTC13, TTC14, TTC14-DT, TTC16, TTC17,
TTC19, TTC21A, TTC21B, TTC22, TTC23, TTC23-AS1, TTC23L, TTC23L-AS1, TTC24, TTC27, TTC28, TTC28-AS1, TTC29, TTC3, TTC31, TTC32, TTC33, TTC34, TTC36, TTC36-AS1, TTC38, TTC39A, TTC39A-AS1, TTC39B, TTC39C,
TTC4, TTC41P, TTC4P1, TTC5, TTC6, TTC7A, TTC7B, TTC8, TTC9-DT, TTC9B, TTC9C, TTF1, TTF2, TTI1, TTI2, TTK, TTL, TTLL1, TTLL10, TTLL11, TTLL11-IT1, TTLL12, TTLL13, TTLL3, TTLL4,
TTLL5, TTLL6, TTLL7, TTLL7-IT1, TTLL8, TTLL9, TTPA, TTPAL, TTR, TTTY14, TTTY4B, TTYH1, TTYH2, TTYH3, TUBA1A, TUBA1B, TUBA1C, TUBA3C, TUBA3D, TUBA3FP, TUBA3GP, TUBA4A, TUBA4B, TUBA8, TUBAP12,
TUBAP4, TUBAP6, TUBB, TUBB2B, TUBB3, TUBB4B, TUBB6, TUBB8P1, TUBB8P5, TUBB8P6, TUBD1, TUBE1, TUBG1, TUBG2, TUBGCP2, TUBGCP3, TUBGCP4, TUBGCP5, TUBGCP6, TUFM, TUFMP1, TUFT1, TUG1, TULP1, TULP3,
TULP4, TUNAR, TUSC1, TUSC2, TUT1, TUT4, TUT7, TVP23A, TVP23B, TWF1, TWF2, TWF2-DT, TWIST1, TWIST2, TWNK, TWSG1, TWSG1-DT, TXK, TXLNA, TXLNB, TXLNG, TXN, TXN2, TXNDC11, TXNDC12,
TXNDC15, TXNDC16, TXNDC17, TXNDC5, TXNDC9, TXNIP, TXNL1, TXNL4A, TXNL4B, TXNRD1, TXNRD1-AS1, TXNRD2, TXNRD3, TYK2, TYMP, TYMS, TYMSP2, TYRO3, TYROBP, TYSND1, TYW1, TYW1B, TYW2, TYW3, TYW5,
TZMP1, U2AF1L4, U2AF2, U2SURP, U2SURP-AS1, U47924.1, U47924.2, U6, U7, U73169.1, U91324.1, UACA, UAP1, UBA1, UBA2, UBA5, UBA52, UBA6, UBA6-DT, UBA7, UBAC1, UBAC2, UBAC2-AS1, UBALD1, UBALD2,
UBAP1, UBAP1L, UBAP2, UBAP2L, UBASH3A, UBASH3B, UBB, UBC, UBE2A, UBE2B, UBE2D1, UBE2D2, UBE2D3, UBE2D4, UBE2DNL, UBE2E1, UBE2E2, UBE2E2-DT, UBE2E3, UBE2F, UBE2F-SCLY, UBE2G1, UBE2G2, UBE2H, UBE2I,
UBE2I-AS1, UBE2J1, UBE2J2, UBE2K, UBE2L3, UBE2L5, UBE2L6, UBE2M, UBE2N, UBE2O, UBE2Q1, UBE2Q2, UBE2Q2P1, UBE2R2, UBE2S, UBE2T, UBE2U, UBE2V1, UBE2V1P4, UBE2V1P6, UBE2V2, UBE2W, UBE2Z, UBE3A, UBE3B,
UBE3C, UBE3D, UBE4A, UBE4B, UBFD1, UBIAD1, UBL3, UBL5, UBL7, UBL7-DT, UBN1, UBN2, UBOX5, UBOX5-AS1, UBP1, UBQLN1, UBQLN1-AS1, UBQLN2, UBQLN4, UBR1, UBR2, UBR3, UBR4, UBR5, UBR7,
UBTD1, UBTF, UBXN1, UBXN10, UBXN11, UBXN2A, UBXN2B, UBXN4, UBXN6, UBXN8, UCA1, UCHL1, UCHL3, UCHL5, UCK1, UCKL1, UCKL1-AS1, UCN, UCN2, UCP1, UCP2, UEVLD, UFC1, UFD1, UFD1-AS1,
UFL1, UFM1, UFSP1, UFSP2, UGCG, UGDH, UGDH-AS1, UGGT1, UGGT2, UGP2, UGT1A1, UGT1A3, UGT1A4, UGT1A5, UGT1A6, UGT1A7, UGT1A9, UGT2A2, UGT2A3, UGT2B10, UGT2B11, UGT2B11-AS1, UGT2B15, UGT2B4, UGT2B7,
UGT3A1, UGT8, UHMK1, UHRF1, UHRF2, UICLM, UIMC1, ULBP1, ULBP2, ULK1, ULK2, ULK3, ULK4, UMAD1, UMOD, UMODL1, UMPS, UNC119, UNC119B, UNC13A, UNC13B, UNC13D, UNC45A, UNC50, UNC5A,
UNC5B, UNC5C, UNC5CL, UNC5D, UNC79, UNC80, UNC93A, UNC93B1, UNC93B6, UNG, UNK, UNKL, UNKL-AS1, UPB1, UPF1, UPF2, UPF3A, UPF3B, UPP1, UPP2, UPP2-IT1, UPRT, UQCC1, UQCC2, UQCC3,
UQCC4, UQCC5, UQCC6, UQCR10, UQCR11, UQCRB, UQCRBP2, UQCRC1, UQCRC2, UQCRC2P1, UQCRFS1-DT, UQCRH, UQCRQ, URAHP, URB1, URB2, URGCP, URGCP-MRPS24, URI1, URM1, UROC1, UROD, UROS, USB1, USE1,
USF1, USF1P1, USF2, USF3, USH1C, USH1G, USHBP1, USO1, USP1, USP10, USP11, USP12, USP13, USP14, USP15, USP16, USP17L24, USP18, USP19, USP2, USP2-AS1, USP20, USP21, USP22, USP24,
USP25, USP28, USP29, USP3, USP3-AS1, USP30, USP31, USP32, USP33, USP34, USP34-DT, USP35, USP36, USP37, USP38, USP38-DT, USP39, USP4, USP40, USP42, USP43, USP44, USP45, USP46, USP46-DT,
USP47, USP48, USP49, USP5, USP53, USP54, USP6, USP6NL, USP7, USP7P1, USP8, USP9X, USPL1, UST, UTP11, UTP14A, UTP15, UTP18, UTP23, UTP25, UTP3, UTP4, UTP6, UTRN, UTS2B,
UTS2R, UTY, UVRAG, UVSSA, UXS1, UXT, VAC14, VAC14-AS1, VAMP1, VAMP2, VAMP3, VAMP4, VAMP5, VAMP7, VAMP8, VANGL1, VANGL2, VAPA, VAPB, VARS1, VARS2, VASH1, VASH2, VASN, VASP,
VAT1, Vault, Vault-3, VAV1, VAV2, VAV3, VAV3-AS1, VBP1, VCAM1, VCAN, VCAN-AS1, VCF1, VCF2, VCL, VCP, VCPIP1, VCPKMT, VDAC1, VDAC2, VDAC3, VDR, VEGFA, VEGFB, VEGFD, VEPH1,
VESTAR, VEZF1, VEZT, VGF, VGLL3, VGLL4, VHL, VIL1, VILL, VIM, VIM-AS1, VIPAS39, VIPR1, VIPR2, VIRMA, VIRMA-DT, VKORC1, VLDLR-AS1, VMA12, VMA21, VMA22, VMAC, VMO1, VMP1, VN1R28P,
VN1R38P, VNN1, VNN2, VNN3P, VOPP1, VPREB1, VPS11, VPS13A, VPS13A-AS1, VPS13B, VPS13B-DT, VPS13C, VPS13D, VPS16, VPS18, VPS25, VPS26A, VPS26B, VPS26BP1, VPS26C, VPS28, VPS29, VPS33A, VPS33B, VPS33B-DT,
VPS35, VPS35L, VPS36, VPS37A, VPS37B, VPS37C, VPS37D, VPS39, VPS41, VPS45, VPS4A, VPS4B, VPS50, VPS51, VPS51P1, VPS51P4, VPS52, VPS53, VPS54, VPS72, VPS8, VPS9D1, VPS9D1-AS1, VRK1, VRK2,
VRK3, VRTN, VSIG10, VSIG10L, VSIG2, VSIG4, VSIR, VSNL1, VSTM2A, VSTM2L, VSTM4, VSTM5, VSX1, VSX2, VTA1, VTI1A, VTI1B, VTN, VTRNA1-1, VTRNA1-2, VTRNA1-3, VTRNA2-1, VWA1, VWA2, VWA3A,
VWA3B, VWA5A, VWA5B1, VWA5B2, VWA7, VWA8, VWA8-AS1, VWC2L, VWCE, VWDE, VXN, WAC, WAPL, WAPL-DT, WARS1, WARS2, WARS2-AS1, WAS, WASF1, WASF1P1, WASF2, WASF3, WASH6P, WASHC2A, WASHC2C,
WASHC2FP, WASHC3, WASHC4, WASHC5, WASL, WASL-DT, WBP1, WBP11, WBP2, WBP2NL, WBP4, WDCP, WDFY1, WDFY2, WDFY3, WDFY3-AS2, WDFY4, WDHD1, WDPCP, WDR1, WDR11, WDR11-DT, WDR12, WDR13, WDR17,
WDR18, WDR19, WDR20, WDR24, WDR25, WDR26, WDR27, WDR3, WDR31, WDR33, WDR35, WDR35-DT, WDR36, WDR37, WDR38, WDR4, WDR41, WDR43, WDR44, WDR45, WDR45B, WDR46, WDR47, WDR48, WDR5,
WDR53, WDR54, WDR55, WDR59, WDR5B, WDR5B-DT, WDR6, WDR62, WDR64, WDR7, WDR7-OT1, WDR70, WDR70P1, WDR72, WDR73, WDR74, WDR75, WDR76, WDR77, WDR81, WDR82, WDR83, WDR83OS, WDR86, WDR86-AS1,
WDR87, WDR87BP, WDR88, WDR89, WDR90, WDR91, WDR93, WDR97, WDSUB1, WDTC1, WEE1, WEE2-AS1, WEE2P1, WFDC1, WFDC2, WFDC3, WFIKKN1, WFIKKN2, WFS1, WHAMM, WHR1, WHRN, WHSC1L2P, WIF1, WIPF1,
WIPF2, WIPF3, WIPI1, WIPI2, WIZ, WNK1, WNK2, WNK4, WNT1, WNT10A, WNT10B, WNT11, WNT2, WNT2B, WNT3, WNT5A, WNT5A-AS1, WNT5B, WNT7A, WNT7B, WNT8B, WNT9A, WNT9B, WRAP53, WRAP73,
WRNIP1, WSB1, WSB2, WSCD1, WSCD2, WT1, WT1-AS, WTAP, WTAPP1, WTIP, WWC1, WWC2, WWC2-AS1, WWC2-AS2, WWC3, WWOX, WWP1, WWP1-AS1, WWP2, WWTR1, WWTR1-AS1, XAB2, XAF1, XBP1, XDH,
XIAP, XIRP2, XKR5, XKR6, XKR8, XKR9, XNDC1N, XPA, XPC, XPNPEP1, XPNPEP2, XPNPEP3, XPO1, XPO4, XPO5, XPO6, XPO7, XPOT, XPOTP1, XPR1, XRCC1, XRCC2, XRCC3, XRCC4, XRCC5,
XRCC6, XRN1, XRN2, XRRA1, XTBD1, XTBD1P3, XXYLT1, XXYLT1-AS1, XYLB, XYLT1, XYLT2, YAE1, YAE1-DT, YAF2, YAP1, YAP1-DT, YAP1P1, YARS1, YARS2, YBEY, YBX1, YBX1P7, YBX2, YBX3, YDJC,
YEATS2, YEATS4, YES1, YIF1A, YIF1B, YIPF1, YIPF2, YIPF3, YIPF4, YIPF5, YIPF6, YIPF7, YJU2, YJU2B, YKT6, YLPM1, YME1L1, YME1L1P2, YOD1, YPEL1, YPEL2, YPEL3, YPEL4, YPEL5, YRDC,
YRDCP3, YTHDC1, YTHDC2, YTHDF1, YTHDF2, YTHDF3, YWHAB, YWHAE, YWHAEP7, YWHAG, YWHAH, YWHAQ, YWHAQP7, YWHAQP9, YWHAZ, YY1, YY1AP1, Y_RNA, Z69720.1, Z73495.1, Z82173.1, Z82185.1, Z82196.1, Z82214.1, Z82244.2,
Z83843.1, Z92544.2, Z93241.1, Z93930.2, Z93930.3, Z94721.1, Z95114.4, Z96074.1, Z97192.1, Z97192.3, Z97200.1, Z97205.2, Z97653.1, Z98752.4, Z98884.1, Z98885.3, Z99572.1, Z99774.1, Z99943.1, ZACN, ZAP70, ZAR1L, ZBBX, ZBED1, ZBED11,
ZBED3, ZBED3-AS1, ZBED4, ZBED5, ZBED5-AS1, ZBED6, ZBED8, ZBED8L, ZBTB1, ZBTB10, ZBTB11, ZBTB11-AS1, ZBTB12, ZBTB14, ZBTB16, ZBTB17, ZBTB18, ZBTB20, ZBTB20-AS1, ZBTB20-AS3, ZBTB20-AS4, ZBTB20-AS5, ZBTB21, ZBTB22, ZBTB24,
ZBTB25, ZBTB26, ZBTB3, ZBTB32, ZBTB33, ZBTB34, ZBTB35, ZBTB37, ZBTB38, ZBTB4, ZBTB40, ZBTB41, ZBTB42, ZBTB43, ZBTB44, ZBTB44-DT, ZBTB45, ZBTB46, ZBTB47, ZBTB48, ZBTB49, ZBTB5, ZBTB6, ZBTB7A, ZBTB7B,
ZBTB8A, ZBTB9, ZC2HC1A, ZC2HC1B, ZC2HC1C, ZC3H10, ZC3H11A, ZC3H12A, ZC3H12C, ZC3H12D, ZC3H13, ZC3H14, ZC3H15, ZC3H18, ZC3H3, ZC3H4, ZC3H6, ZC3H7A, ZC3H7B, ZC3H8, ZC3HAV1, ZC3HC1, ZCCHC10, ZCCHC12, ZCCHC14,
ZCCHC17, ZCCHC18, ZCCHC2, ZCCHC24, ZCCHC4, ZCCHC7, ZCCHC8, ZCCHC9, ZCRB1, ZCWPW1, ZCWPW2, ZDBF2, ZDHHC1, ZDHHC11, ZDHHC12, ZDHHC13, ZDHHC14, ZDHHC15, ZDHHC16, ZDHHC17, ZDHHC18, ZDHHC2, ZDHHC20P2, ZDHHC21, ZDHHC22,
ZDHHC23, ZDHHC24, ZDHHC3, ZDHHC4, ZDHHC5, ZDHHC6, ZDHHC7, ZDHHC8, ZDHHC8BP, ZDHHC9, ZEB1, ZEB1-AS1, ZEB2, ZEB2-AS1, ZER1, ZFAND1, ZFAND2A, ZFAND2A-DT, ZFAND2B, ZFAND3, ZFAND3-DT, ZFAND4, ZFAND5, ZFAND6, ZFAS1,
ZFAT, ZFC3H1, ZFHX2, ZFHX3, ZFHX3-AS1, ZFHX4, ZFHX4-AS1, ZFP1, ZFP14, ZFP2, ZFP28, ZFP28-DT, ZFP3, ZFP3-DT, ZFP30, ZFP36L1, ZFP36L2, ZFP37, ZFP41, ZFP42, ZFP57, ZFP62, ZFP64, ZFP69, ZFP69B,
ZFP82, ZFP90, ZFP91, ZFP91P1, ZFPL1, ZFPM1, ZFPM2, ZFR, ZFR2, ZFTA, ZFTRAF1, ZFX, ZFX-AS1, ZFY, ZFYVE1, ZFYVE16, ZFYVE19, ZFYVE21, ZFYVE26, ZFYVE27, ZFYVE28, ZFYVE9, ZG16B, ZGLP1, ZGPAT,
ZGRF1, ZHX1, ZHX1-C8orf76, ZHX2, ZHX3, ZIC1, ZIC2, ZIC4, ZIM2, ZKSCAN1, ZKSCAN2, ZKSCAN2-DT, ZKSCAN3, ZKSCAN4, ZKSCAN5, ZKSCAN7, ZKSCAN8, ZMAT1, ZMAT2, ZMAT3, ZMAT5, ZMIZ1, ZMIZ1-AS1, ZMIZ2, ZMPSTE24,
ZMYM1, ZMYM2, ZMYM3, ZMYM4, ZMYM5, ZMYM6, ZMYND10, ZMYND11, ZMYND12, ZMYND19, ZMYND8, ZNF10, ZNF100, ZNF101, ZNF101P2, ZNF106, ZNF112, ZNF114, ZNF12, ZNF121, ZNF132, ZNF133, ZNF134, ZNF136, ZNF138,
ZNF14, ZNF140, ZNF141, ZNF142, ZNF143, ZNF143-AS1, ZNF146, ZNF148, ZNF155, ZNF16, ZNF160, ZNF165, ZNF169, ZNF17, ZNF174, ZNF175, ZNF18, ZNF180, ZNF181, ZNF182, ZNF184, ZNF185, ZNF189, ZNF19, ZNF195,
ZNF2, ZNF20, ZNF200, ZNF202, ZNF205, ZNF207, ZNF211, ZNF212, ZNF213, ZNF213-AS1, ZNF214, ZNF217, ZNF219, ZNF22, ZNF22-AS1, ZNF221, ZNF222, ZNF223, ZNF224, ZNF225, ZNF225-AS1, ZNF226, ZNF227, ZNF229, ZNF23,
ZNF230, ZNF230-DT, ZNF232, ZNF232-AS1, ZNF234, ZNF235, ZNF236, ZNF236-DT, ZNF239, ZNF24, ZNF248, ZNF25, ZNF25-DT, ZNF250, ZNF251, ZNF252P, ZNF252P-AS1, ZNF253, ZNF254, ZNF256, ZNF26, ZNF260, ZNF263, ZNF264, ZNF266,
ZNF267, ZNF268, ZNF271P, ZNF273, ZNF274, ZNF276, ZNF277, ZNF28, ZNF280B, ZNF280C, ZNF280D, ZNF281, ZNF282, ZNF283, ZNF284, ZNF285, ZNF286A, ZNF292, ZNF295-AS1, ZNF296, ZNF3, ZNF30, ZNF302, ZNF304, ZNF311,
ZNF316, ZNF317, ZNF318, ZNF319, ZNF32, ZNF320, ZNF321P, ZNF322, ZNF324, ZNF326, ZNF329, ZNF331, ZNF334, ZNF335, ZNF337, ZNF337-AS1, ZNF33A, ZNF33B, ZNF34, ZNF341, ZNF341-AS1, ZNF343, ZNF345, ZNF346, ZNF347,
ZNF350, ZNF354A, ZNF354B, ZNF354C, ZNF358, ZNF362, ZNF365, ZNF366, ZNF367, ZNF37A, ZNF37BP, ZNF382, ZNF383, ZNF384, ZNF385A, ZNF385B, ZNF385C, ZNF391, ZNF394, ZNF395, ZNF396, ZNF397, ZNF398, ZNF407, ZNF407-AS1,
ZNF408, ZNF41, ZNF410, ZNF414, ZNF416, ZNF417, ZNF418, ZNF419, ZNF420, ZNF423, ZNF425, ZNF426, ZNF426-DT, ZNF428, ZNF43, ZNF430, ZNF431, ZNF432, ZNF433, ZNF433-AS1, ZNF436, ZNF436-AS1, ZNF438, ZNF439, ZNF44,
ZNF440, ZNF441, ZNF442, ZNF443, ZNF444, ZNF445, ZNF446, ZNF449, ZNF45, ZNF451, ZNF454, ZNF460, ZNF460-AS1, ZNF461, ZNF462, ZNF468, ZNF470, ZNF470-DT, ZNF471, ZNF473, ZNF474, ZNF475, ZNF48, ZNF483, ZNF484,
ZNF485, ZNF486, ZNF487, ZNF488, ZNF490, ZNF491, ZNF493, ZNF496, ZNF497, ZNF500, ZNF501, ZNF502, ZNF503, ZNF503-AS1, ZNF503-AS2, ZNF506, ZNF507, ZNF510, ZNF511, ZNF511-PRAP1, ZNF512, ZNF512B, ZNF513, ZNF514, ZNF516,
ZNF516-AS1, ZNF517, ZNF518A, ZNF519, ZNF521, ZNF524, ZNF525, ZNF526, ZNF527, ZNF528, ZNF528-AS1, ZNF529, ZNF529-AS1, ZNF530, ZNF532, ZNF534, ZNF536, ZNF540, ZNF541, ZNF542P, ZNF543, ZNF544, ZNF546, ZNF547, ZNF548,
ZNF549, ZNF550, ZNF551, ZNF552, ZNF554, ZNF555, ZNF557, ZNF558, ZNF559, ZNF559-ZNF177, ZNF561, ZNF561-AS1, ZNF562, ZNF563, ZNF564, ZNF565, ZNF566, ZNF566-AS1, ZNF567, ZNF568, ZNF569, ZNF56P, ZNF57, ZNF570, ZNF571,
ZNF571-AS1, ZNF572, ZNF573, ZNF574, ZNF575, ZNF576, ZNF577, ZNF579, ZNF580, ZNF581, ZNF582, ZNF582-DT, ZNF583, ZNF584, ZNF585A, ZNF585B, ZNF586, ZNF587, ZNF587B, ZNF589, ZNF592, ZNF593, ZNF594, ZNF594-DT, ZNF596,
ZNF598, ZNF599, ZNF600, ZNF605, ZNF606, ZNF606-AS1, ZNF607, ZNF608, ZNF609, ZNF610, ZNF611, ZNF613, ZNF614, ZNF615, ZNF616, ZNF619, ZNF620, ZNF621, ZNF622, ZNF623, ZNF624, ZNF625, ZNF627, ZNF628, ZNF629,
ZNF638, ZNF639, ZNF641, ZNF644, ZNF646, ZNF649, ZNF649-AS1, ZNF652, ZNF652-AS1, ZNF653, ZNF654, ZNF655, ZNF658, ZNF660, ZNF662, ZNF664, ZNF665, ZNF667, ZNF667-AS1, ZNF668, ZNF669, ZNF670, ZNF670-ZNF695, ZNF671, ZNF672,
ZNF674, ZNF674-AS1, ZNF677, ZNF680, ZNF682, ZNF683, ZNF684, ZNF687, ZNF687-AS1, ZNF688, ZNF689, ZNF69, ZNF691, ZNF691-DT, ZNF692, ZNF692-DT, ZNF695, ZNF696, ZNF697, ZNF699, ZNF7, ZNF70, ZNF700, ZNF701, ZNF703,
ZNF704, ZNF705A, ZNF706, ZNF708, ZNF709, ZNF71, ZNF710, ZNF714, ZNF717, ZNF718, ZNF721, ZNF736, ZNF74, ZNF740, ZNF746, ZNF747, ZNF747-DT, ZNF749, ZNF750, ZNF75A, ZNF75D, ZNF76, ZNF761, ZNF763, ZNF764,
ZNF765, ZNF766, ZNF767P, ZNF768, ZNF77, ZNF770, ZNF771, ZNF772, ZNF773, ZNF774, ZNF775, ZNF775-AS1, ZNF776, ZNF778, ZNF778-DT, ZNF780A, ZNF780B, ZNF781, ZNF782, ZNF783, ZNF784, ZNF785, ZNF786, ZNF787, ZNF789,
ZNF79, ZNF790, ZNF790-AS1, ZNF791, ZNF792, ZNF799, ZNF8, ZNF8-DT, ZNF8-ERVK3-1, ZNF800, ZNF804A, ZNF805, ZNF808, ZNF81, ZNF813, ZNF814, ZNF816, ZNF816-ZNF321P, ZNF821, ZNF823, ZNF827, ZNF829, ZNF83, ZNF830, ZNF835,
ZNF836, ZNF837, ZNF839, ZNF84, ZNF84-DT, ZNF841, ZNF843, ZNF844, ZNF845, ZNF852, ZNF853, ZNF860, ZNF862, ZNF875, ZNF878, ZNF879, ZNF880, ZNF888, ZNF890P, ZNF891, ZNF892, ZNF90, ZNF91, ZNF92, ZNF98,
ZNFX1, ZNG1A, ZNHIT1, ZNHIT2, ZNHIT3, ZNHIT6, ZNRD2, ZNRF1, ZNRF2, ZNRF3, ZNRF3-AS1, ZP1, ZP3, ZPBP, ZPLD1, ZPLD2P, ZPR1, ZRANB2, ZRANB2-DT, ZRANB3, ZRSR2, ZSCAN1, ZSCAN10, ZSCAN12, ZSCAN16,
ZSCAN16-AS1, ZSCAN18, ZSCAN2, ZSCAN20, ZSCAN21, ZSCAN22, ZSCAN23, ZSCAN25, ZSCAN26, ZSCAN29, ZSCAN30, ZSCAN31, ZSCAN32, ZSCAN5A, ZSCAN5A-AS1, ZSCAN5C, ZSCAN9, ZSWIM1, ZSWIM2, ZSWIM3, ZSWIM4, ZSWIM6, ZSWIM7, ZSWIM8, ZSWIM9,
ZW10, ZWILCH, ZWINT, ZXDC, ZYG11A, ZYG11B, ZYX, ZZEF1, ZZZ3

Factor: RXRA (retinoid X receptor alpha)
